Phenotype: retroarticular  process
Species: Danio rerio
Database: ZFIN single-gene phenotypes, by affected structure or process
Description: A protrusion of cartilage at the posteroventral tip of  Meckel's cartilage that gives rise to the retroarticular.
Identifier: ZFA:0005904
Parent terms: is a anatomical entity; is a cartilaginous projection; part of Meckel's cartilage
Aspect: zebrafish anatomy

Genes whose perturbation gives this phenotype (1):
- nkx3-2 (NK3 homeobox 2): (decreased size) nkx3-2<uu3731/uu3731> ZDB-PUB-221116-4; (absence of anatomical entity) nkx3-2<uu2803/uu2803>; ba2Tg (AB) ZDB-PUB-210820-6; (malformed) nkx3-2<uu3731/uu3731> ZDB-PUB-221116-4; 1 more
